Disease: Turner syndrome
Species: Rattus norvegicus
Database: Rat Genome Database disease ontology annotations
Description: A gonadal dysgenesis that is characterized by short stature and early loss of ovarian function resulting from ovarian hypofunction or premature ovarian failure and has material basis in one missing or structurally altered X chromosome.
Identifier: DOID:3491
Synonyms: Bonnevie Ullrich syndrome; Gonadal Dysgenesis, 45,X; gonadal dysgenesis - Turner; karyotype 45, X; Monosomy X; monosomy X syndrome
Parent terms: is a gonadal dysgenesis; is a congenital heart disease; is a syndrome; is a Sex Chromosome Disorders of Sex Development
Evidence codes: ISO sequence orthology

Genes annotated directly (9):
- Cat (catalase): ISO from CTD PMID:25101153
- Gh1 (growth hormone 1): ISO from CTD PMID:15151564
- Igf1 (insulin-like growth factor 1): ISO PMID:17067837
- Igfbp3 (insulin-like growth factor binding protein 3): ISO PMID:17067837 | treatment, ISO PMID:22278433
- Nos2 (nitric oxide synthase 2): ISO from CTD PMID:25101153
- Ptch1 (patched 1): ISO from ClinVar PMID:25741868
- Sod1 (superoxide dismutase 1): ISO from CTD PMID:25101153
- Sod2 (superoxide dismutase 2): ISO from CTD PMID:25101153
- Vdr (vitamin D receptor): susceptibility, ISO PMID:21823528
